PMC3711925-1471-2164-14-470-S1.docx-4-Table S5 Zebra Finch Predicted K-channel Proteins With High dN dS Ratio Values As Compared To Chicken Orthologs
Homo sapiens, Enrichr library Rummagene signatures

Study: PMC3711925
Set type: gene sets mined from supplementary tables of open-access papers
Resource: https://rummagene.com/

Labelled down (14):
- KCNK16 (potassium two pore domain channel subfamily K member 16)
- KCNK10 (potassium two pore domain channel subfamily K member 10)
- KCNK5 (potassium two pore domain channel subfamily K member 5)
- KCNRG (potassium channel regulator)
- KCNG2 (potassium voltage-gated channel modifier subfamily G member 2)
- KCNIP2 (potassium voltage-gated channel interacting protein 2)
- KCTD18 (potassium channel tetramerization domain containing 18)
- KCTD3 (potassium channel tetramerization domain containing 3)
- KCNC2 (potassium voltage-gated channel subfamily C member 2)
- KCNMB1 (potassium calcium-activated channel subfamily M regulatory beta subunit 1)
- KCNAB1 (potassium voltage-gated channel subfamily A regulatory beta subunit 1)
- KCNC4 (potassium voltage-gated channel subfamily C member 4)
- KCNK18 (potassium two pore domain channel subfamily K member 18)
- KCNN2 (potassium calcium-activated channel subfamily N member 2)
